Disease: congenital myopathy 18
Species: Homo sapiens
Database: Alliance of Genome Resources disease annotations
Description: A congenital myopathy that is characterized by the onset of symptoms of muscle weakness in early childhood, including in utero and infancy and that has material basis in compound heterozygous or heterozygous mutation in the CACNA1S gene on chromosome 1q32.
Identifier: DOID:0081350
Synonyms: CMYO18; CMYP18; congenital myopathy 18 due to dihydropyridine receptor defect; congenital myopathy due to dihydropyridine receptor defect; DHPR CONGENITAL MYOPATHY; DHPRM
Parent terms: is a autosomal dominant disease; is a autosomal recessive disease; is a congenital myopathy
Evidence codes: IAGP association of genotype and phenotype

Associated genes (1):
- CACNA1S (calcium voltage-gated channel subunit alpha1 S): implicated, IAGP
